Organism: Homo sapiens
Source: Harmonizome dataset CTD Gene-Disease Associations (part 2 of 2)
Set type: disease
Association: gene-disease associations by manual literature curation
Measurement: association by literature curation

Genes, continued:
LPAR1, PSMB9, PSMB4, PVR, CPE, CIDEA, HMGA2, PTGER2, CXCL13, KNTC1, RPS20, CBX3, SLC6A12, HPD, TMEM158, TPR, NUDT4, PAK2, MEX3B, GABARAPL1, NGEF, CDKN2C, AKR1C3, SYT5, MOK,
F2RL3, CCDC6, FBXL5, GPER1, ASAH1, XCR1, OSBPL10, CSNK2A1, CHL1, SERPINF1, POSTN, MYOM1, MFAP5, PSMC5, OTULINL, UTP20, CD79A, TUBB2A, ADD3, ST6GALNAC5, SOS1, TYRO3, RHBG, COX17, MAP1LC3A,
PTPN11, GSTZ1, SMAD6, RARRES2, ARID5B, PLK3, FGFR4, CHGA, SLC6A8, HLF, TLR1, SLC12A3, DLK1, LAMA2, NFIA, CYP2C9, PNP, RND1, NAP1L1, NFAT5, NOL3, KCNH2, WNT1, NOTCH4, RAPGEF6,
USP36, SEH1L, ECE2, ATP6V0D1, BCAP31, POPDC2, CD109, ABCA3, NMNAT1, NT5C2, PPTC7, PRMT3, BPGM, IL4I1, SERTAD4, TRIM38, PAN2, SLC10A4, MIRLET7E, ILF3, EXOSC2, SLC7A8, TFDP2, RIGI, SLC38A4,
DUSP14, NRTN, CRY1, C7, HTR2A, MGLL, KIF1B, TNNI3, CXCL14, SLC1A4, CYP7B1, PDGFC, DACT1, TFAP2C, LTBR, ETV4, RDH11, UBE2N, RRAS, SPRY4, FGL1, SYNJ2, ETFDH, IL24, PARK7,
HNRNPA2B1, PNPLA2, CRTAP, TMEFF2, PDCD10, LRATD2, WDR72, CIB2, RAB24, RPL36, RPL30, SPRR1B, SLC16A11, SPSB4, RBM15, DMTF1, ERBIN, ARID4A, KNG1, HK1, RPL6, SORD, BCAT1, LIFR, RBL1,
EIF2S2, CYFIP2, NID2, DDX5, EI24, PLCE1, HEPH, CCT6A, H4C16, PSIP1, GFRA2, ARHGEF7, SLCO3A1, PTPRO, PNPLA3, TYROBP, RCAN2, NEFL, POLE2, PTGER3, SLC2A12, MIR141, SLC6A20, GSTA5, TEAD1,
OBSL1, TMEM50B, IRAG2, HDAC9, RFX5, ZKSCAN1, FUT4, MT1M, PUS3, PFAS, PDZD2, ELMO1, NOXO1, PTPRU, TNFSF13B, PES1, ZMYM3, KRT80, GPR37, EVI2A, NSD2, FANCA, HNRNPA3, RGCC, HCK,
ADAM8, ADAM9, UBE2L6, SLC13A2, RECK, FBXO30, NNMT, FXYD5, STX3, PLPP1, TRPV6, NME4, IDO1, PPP1CA, PPIA, MAT1A, SLCO2B1, MAT2A, TSHB, UGT1A10, FHL2, SKAP2, RIOK3, ANPEP, PLAAT3,
FBLN2, FGF21, STK17B, ECI1, CCS, CRH, HSDL2, SLC22A2, BEX1, SIPA1L2, NTN4, HCLS1, GALNT15, LAT2, SOX13, SOX5, PAK6, ABHD11, ANKRA2, SDCBP2, C3AR1, ACSL4, ESR2, RIPK2, PINK1,
HDAC5, IFIH1, PMEPA1, FUT8, MAP2K5, BMP1, SYK, RPS2, BAZ1A, MFSD12, RNASE2, PMEL, SLC5A12, HP1BP3, H2AC11, ZDHHC11, ARHGEF25, H1-8, ASB7, FEN1, GSTM4, CHRM2, ART4, WNT10A, H6PD,
TGFB1I1, SNCB, CD99L2, KLF3, MAMDC2, CAMK2N1, CDCP1, CDK14, RPS3A, TCP11L2, PTPRK, NPHP4, FYB1, PPP2CB, LAP3, EMILIN2, CAPN6, SLC6A2, TBX3, SLC31A1, ZWINT, PRKAR2B, PCSK6, RIPK1, NOTCH2,
FSHR, KRT14, FZD7, GSK3A, OGA, EIF3B, CRIP1, FBLN5, CORO1A, RBBP6, ATP2B4, STK39, NFIC, TMC5, NREP, RAD51AP1, STT3A, CLPX, GSTO2, ANXA8, NDUFB6, SLC39A11, FBLIM1, HIPK1, WLS,
CLEC11A, PJA2, CYP4A11, PLIN4, NUAK2, RALGPS2, NRF1, CD46, JADE1, GSS, DRD1, NOC2L, RASL12, AHSP, H2BC6, GIMAP5, COLEC11, SCEL, CD300LF, DCT, IFI30, GRK5, ELL2, ANK3, CHPT1,
CLCN3, IL6R, LASP1, ACSL6, ALDH6A1, ACOT1, MAF, GPC1, CHAT, TOP2B, ATF1, HEXB, RPLP0, MVD, CCNL1, MEIS1, SPATA7, ATOSA, HSPB3, TMEM45A, USPL1, CPLX1, GFOD1, IL12RB2, PEX2,
RPN1, PIP5K1B, CFP, PDSS1, GAS2L3, TMBIM1, SMAD9, CLIC5, KANK1, SP100, MFAP2, TFB1M, DNAJC5, SCARA5, F10, PTPN1, KIF11, SLC12A2, LAMB1, GLDC, DCK, EMP3, ANKRD12, CCL1, CDX4,
LRRC26, TCF4, KRT75, NOS1AP, SOX4, ITK, ORC5, VPS54, CST3, CYP4F8, AK7, IFT88, PCSK2, SLC25A36, MUC4, CAPZA1, CASP8AP2, WFDC1, HIF3A, ACSM1, RHBDF1, LIMK1, DNASE1, RGL1, IRAK3,
CCRL2, COBL, AGTRAP, P2RY6, GASK1B, RRAGD, ECI2, PGLYRP1, SOCS5, COL13A1, HR, SLC1A6, KRTAP17-1, FAM162B, RAD51C, COL12A1, HNRNPH1, ASPA, MSN, RETSAT, VDAC2, PLN, KLK3, CASP12, PTGDS,
TNNT2, COX5A, HMBS, CEL, PFKL, SERPIND1, LCP1, PXN, ADH7, BGN, BEX2, ANAPC1, IGSF1, WDR4, RNASET2, FXN, GGPS1, RHBDF2, PURA, GPRC5C, GPRC5B, NPR2, CLCN5, SLC44A4, ROBO1,
COL4A6, RPS12, NDUFV1, AHCYL1, TCEA3, GPR155, MAP2, IL22, LRRK1, GRIN3B, PLA2G10, SSH2, PRDM8, SLC25A19, CLDN8, PCDHGC3, MRAP2, CLEC6A, PDK2, PHYH, IVL, TXNRD2, UHRF1, SLC1A1, ALPP,
TMEM163, YBX1, SRSF11, ITGB7, TBX1, THNSL2, SLC29A3, PTPRZ1, HSPB7, TNRC6A, FGF13, CAPZB, DNAJB5, RASGRF1, ATP1B2, DHX58, PEMT, GJA5, SLC35D1, SERTAD2, SASH1, KDM4B, FAIM, SATB1, ROCK2,
RFC4, SLC25A25, TDO2, VCP, OXTR, TPD52, RAB31, STC2, TOP1, CPT1A, TAT, ADRB3, TEX26, RASA3, PPIF, MAPK4, SYNPO, WNT7A, MRAP, PCP4, RACK1, ZBP1, BCL6B, SRRM2, KRT4,
LMNB2, PAFAH1B1, AGPAT2, DLG4, GRM2, RYR2, TACC2, SP7, PSMC2, SUCLA2, SRI, FRMD6, ESPL1, DEDD2, NTHL1, SEPTIN11, IL37, ART5, PHACTR1, DOCK1, MS4A1, MIR34B, MIR10B, STAB1, LY75,
LYPD6, PRDM16, PTGR3, SERGEF, ANXA10, SLAMF9, ZBTB22, SHPRH, ADRA2A, PODN, MIRLET7C, ADAMTS18, FAM161B, RALGAPB, PLSCR1, KRT1, SLC7A2, EFEMP1, GAD2, ATP1A2, CCN5, PPARD, CES2, BCHE, ABL1,
GCNT3, SPRED2, APBB2, KLF7, KPNA3, GALNT3, CLCF1, TBC1D4, EVL, SHISA2, CD163, PGAM2, FOXC1, MYBBP1A, UPF3B, TLN2, PALS2, CRYAA, SERPINA10, CLDN11, MAP1B, NFATC1, LGALS3BP, NCAPH, ADK,
SREBF1, RNF113A, IFT81, DENND2C, SAMSN1, FAT3, MATN4, HYLS1, TMEM54, GSAP, NRG2, AFF1, MYBPC2, CD6, WSCD1, NUB1, ZIC2, MRTFA, ORM2, CAMK2D, SNAP25, RBBP4, EEF2K, C5, UOX,
LRP4, CBX7, ABTB2, RAP1GAP, EFEMP2, KLHL21, CLEC2D, RHO, COX15, SLC23A1, TUBB4B, NFE2L3, NDUFS8, E2F5, COX7A1, FNTB, WNT11, DAD1, SH3BP5, SEC62, CDV3, SESN2, MYLK, INHBE, PCSK9,
CDCA2, BARD1, PRKAA2, IRAK1, DNMT3A, PSMA3, PIMREG, AARS1, SLC31A2, PUS1, PMS1, SPINT2, TFR2, G2E3, MPST, RTKN, PLEKHA6, NNAT, SF3B1, DPP3, CLEC10A, CAVIN1, ECH1, HTR2C, PRKN,
ADORA2B, PAWR, XPC, CLK1, CD63, SRSF1, MYH10, WNT6, UNKL, CASQ2, IMMP2L, SORCS2, SWAP70, TAF5, VAPA, GPR176, BLOC1S2, RASSF9, COQ2, TDRD3, MYCT1, SIRT4, SS18, TSG101, CD19,
ZFYVE1, PEX7, ARHGAP12, CARM1, DNAAF1, CNNM2, MIR106A, BPIFB1, OARD1, ZNF430, CCDC150, SLC22A3, PDYN, MT-CO1, ADAM19, RFC2, NCOA3, EXT1, PRPH, PEBP1, ATIC, STBD1, IL13RA2, PSMA4, TCF12,
CHD2, PPP1R2, AMD1, FBXO9, PAX3, TRPC6, SLC6A9, NCALD, TUFM, PTPRF, GAS2, HNF1A, PCCA, HTR3A, SERPING1, RAD18, HSD17B4, HSD17B1, RARG, SMOX, NCAPG, ABCD3, ADH4, UBE2T, PRKAR2A,
MARCO, NUCKS1, CRABP1, RGS10, MYOD1, DEK, BTF3, PIAS1, DHRS9, ANK2, ABCA5, IFI6, DNAJB11, ADRM1, SARS1, DYNC1H1, CAPNS1, KALRN, ATP6AP2, MAPK7, PCP4L1, YPEL5, RREB1, MGAT3, TAF5L,
FILIP1, TREM1, CD247, LSM5, MRPL15, RFLNB, ARHGAP20, STOX2, PARP4, AGFG2, CA14, SSTR4, MICALL1, SART3, IRAG1, SEMA4G, ALDH1B1, BACE1, ALOX15, REN, ERCC6, MKNK1, CSTA, RUNX1T1, CAV3,
KIF18A, HMGN2, ZWILCH, SIRT2, TNFSF12, DDR2, LHFPL6, MYBL1, SMOC2, COX7B, S1PR3, SCD5, SLC6A6, MECP2, DBH, SLC22A4, UCP3, PTMA, ID4, FOXF2, LY9, C2CD4B, SLC13A4, KCNK3, ATP6V0A4,
SOX3, CEMIP, CLUH, FAM222B, PAQR8, STRN, EFS, ABHD14A, NKG7, SUSD2, SIRT5, CLCC1, SCAPER, DACH1, IL15RA, HAP1, EID3, AMY2A, KCNT1, HSPA12A, TSPAN1, DIP2C, TDG, SHANK2, VSNL1,
HNRNPR, COX6A1, EDN2, CUX1, PGM3, FXYD3, FLOT1, FNDC3B, ATP1A3, YARS1, HTR6, ACP3, MYO6, SLC12A1, RBMS1, LPIN2, GCK, RELN, RXRA, NUCLEOLIN, OPRK1, NEIL3, TMED2, CD53, WDHD1,
B4GALT1, PTPN3, TPMT, GMFB, TRPV2, NUDT1, MERTK, PROX1, PPP1R12A, AMPD3, MAFG, ARRDC3, FADS2, EPB41L3, FOXF1, TCAP, RNF125, SNED1, LAIR1, TAGLN3, NOP53, MYF5, SPTLC3, MICB, HACD4,
UGGT2, ABCA7, NIBAN2, ATP6V1H, SRPX2, PTOV1, SEC61G, FCER2, RAB38, CSGALNACT1, MYH1, PI4KA, OGFR, CPXM1, WBP1, STARD5, AFDN, PIP5K1A, MORN3, SMAD2, NEFH, PSMB5, LRP1, RTN4, DDAH1,
PLEKHF1, SSR1, SSR3, UBE2D2, ACBD3, CMPK2, IL2RG, ARRDC2, PZP, SPC24, PSPH, TUBB6, UGT1A9, HBB, INKA2, MLANA, UPK1A, JSRP1, SYTL1, TDRD9, HCP5, SLC25A37, C1QBP, ECM1, PFKFB4,
EXOC4, CX3CR1, VRK2, PRKAB1, TRIM16, KDM3A, GAS7, SACS, TLR7, NDEL1, SKA3, RSRC1, EED, PCDH17, ZFPM2, CDH16, CAMTA1, LIMS2, TMX4, MFNG, FAM110C, ATP8B2, FERMT1, H2BC14, VEZF1,
NRAP, CFL2, MIA, PRR16, STK25, TRPC5, PNLIPRP1, CYP3A7, TMEM37, NANOG, ANP32E, H4C3, PDCD5, FZD4, IL10RB, SLC19A2, CRELD2, SNX10, HACL1, MANF, ATP2A1, DAXX, GULOP, CACNA1A, ALS2,
LMO7, RHOQ, PIK3CG, UGT1A8, NR1H3, HRH1, BLVRB, PDE5A, ALDH1A2, EZH2, EXO1, HLA-G, RIN1, FAM149A, ATP10D, MTPN, SLC6A11, DLL3, ZC3H13, AMFR, SEMA7A, PNMT, TICAM1, GREM2, FOXG1,
NRG4, SDAD1, CLCN7, TTC9, CHDH, SPEG, PNRC2, LMO2, RNPS1, CEP68, LORICRIN, BLMH, NAV1, RAB3C, SHROOM3, KCNQ5, PDE4C, SCNN1G, PFN2, USP14, CREG1, SLC11A1, FRZB, ABHD2, SVIL,
KNSTRN, OLFM1, IL17RB, SPARCL1, NFATC3, EIF4B, WNT4, SDHA, GABRG2, C1QB, YWHAZ, DCAF4, TNN, AGR3, B3GNT3, SIGLEC1, ROBO3, TP73, TLR8, MINDY1, CARF, DYDC2, LYZL4, SGPP2, IGH,
ZNF79, ITGA7, HNRNPA1, EMP2, CBX5, GART, PRF1, IREB2, MAPK11, FZD1, RAPGEF4, TNS3, RPL27A, CBLB, FNBP1, ABCC9, RAD23A, P2RY1, RANBP1, PLCB4, EPHA3, UPF2, HDAC7, LAD1, HIP1,
KAZN, IGF2BP2, HOXB6, CHD1, PCDH1, UBE2S, RO60, DENND5A, AP3D1, DUSP11, SLC46A3, ZDHHC14, CENPS, HLA-DRA, UTS2, ARHGAP10, RIN3, WDR3, LACTB, CLCA2, DDX10, CLPTM1L, FEM1B, KDM5A, ASCC3,
NINJ2, WDR36, BICD2, SH3BP2, YPEL3, GSDME, SERPINB9, GNE, SDS, SERPINA6, CXCR1, LGALS8, CRK, SFXN1, PSMC6, MVK, UQCRC2, MSX1, RPL10, GLI1, GPSM2, RPS3, CES1, PTCH2, SHANK3,
HOXA2, DMRT1, CXCR5, CHFR, IARS1, ABTB3, MTF2, CDC42EP2, MCCC1, FGFR1OP2, SSB, PDZRN3, ATRNL1, SLC6A14, NODAL, FNDC5, PAG1, GOLT1B, BAG5, RAB3IL1, SLC43A3, MFAP3L, SAXO6, PRLR, PARM1,
VRK1, BATF, GCSH, CYP2U1, STRIP2, QKI, PLIN5, KBTBD11, SAC3D1, C1QTNF5, TSPAN2, DDIAS, SP110, TNNC2, EIF4H, TGIF2, TNFRSF25, SPRR1A, DDIT4L, ARPC1B, HSPB6, PSMC3IP, ST3GAL5, TNNC1, STAT4,
SLC38A2, RETN, MYCN, DBI, GATA4, PLCH1, ALDH3B2, SMG6, TXK, ISM1, MIR143, RNF150, SPRR2D, FBXO34, NEMP1, ASPHD1, FOXI2, SPIC, PLEKHA8, ZNF524, YWHAH, XRRA1, MAP3K7, CA6, UQCRC1,
NDUFS1, MASP1, RPL23, ACADS, ZNF658, ST20, HLA-DMB, CLMP, MPC2, TSPAN12, ZC3H12A, P2RX5, FASTK, OAZ2, ITM2C, LHFPL2, EFHC1, UFM1, STARD13, PARPBP, CCNF, EYA4, EBI3, CCDC86, ECHDC2,
MAD1L1, TTLL7, BIRC6, FOLR2, PCBD1, TTC39C, BABAM2, DNER, PSME2, HCFC1, DOK4, STMN2, ABCB4, RPS6KA5, TIMELESS, PABPC1, APLP2, NAT2, PSEN1, MYL9, ADCY3, OPTN, PDHA1, HNMT, BUB3,
LARGE1, CUX2, CAV2, PIK3R3, FLCN, UBR4, PGM1, SLIT2, APCDD1, IL18R1, FBN2, DNAJA2, TTC3, IVD, ARPP21, TOR1A, CXCL6, MBL2, LIPA, LIPG, CDK5, PPP2R1A, SUCLG1, SLC66A3, MXRA8,
NRIP3, MTFR1, COPB2, EVI5, HJV, WWC1, S100A3, NKTR, WASF2, EFNA5, PARP9, PEX3, MBD4, BICD1, DEPDC1, NAA38, LRR1, ADI1, OLFM4, ZNF45, SYT3, SIPA1L3, WDFY3, NCKAP5, B3GALT2,
MARCHF8, ARHGDIG, MIR23A, ZNF608, SAMD5, FHDC1, MARVELD3, ZBTB34, C4B, AZIN1, YWHAQ, SLC13A3, H19, INCENP, FSTL1, CACNA1C, MDH2, TACR1, GCNT1, RTN1, CTBP1, PITPNA, GABRP, WNT2B, KCNJ16,
KCNJ15, MMP19, NPEPPS, EZH1, PCDH9, ACIN1, RAP2B, TPST1, RYBP, TINAGL1, NKX2-5, TLE3, ISOC1, ARF3, STXBP6, TIMM13, SAA4, HNF1B, ACER2, LAT, CD5L, ULK1, SCAF11, MRPL49, RUFY3,
DCAF11, ASGR2, LPGAT1, APC, NGFR, MT1F, AMACR, PRDX5, EIF4G1, PRODH, ALK, PALLD, LRP2, ENTPD5, BDH1, H2AZ1, TES, GLA, PTN, F8, ALG2, TLE5, BCL2L13, SMARCC1, PLLP,
MYADM, LRRN3, INPP4B, FZD6, EPX, PPFIBP2, RNF145, RCN3, PFKFB2, WAS, RNASE1, ETV1, UBE2K, H2BC12, NR2C1, CORO1C, XCL1, MADD, MBNL3, NDUFS2, RERG, DVL1, RPS27A, KAT6B, TAPBP,
OTUD1, RAD17, PNKD, HEATR1, ZCCHC2, APOBEC1, ELOVL7, FZR1, MYO1A, UPK1B, TMEM185B, SETD2, SCGB3A1, TAOK2, CLIP3, APH1A, MRPS17, OCIAD2, TLCD5, ARHGAP25, PRR5L, FTSJ3, MRPL22, RDH14, DHDH,
H2BC12L, POLR1G, SLC18A2, CHRNA7, AXIN2, PSME1, HAL, KL, GDI1, CDH22, THOP1, ONECUT1, HDLBP, SLC27A3, PTP4A3, IL9, PABPC4, FBL, ART3, LYAR, SLC17A5, ATP7B, MMAB, DIAPH3, PRMT2,
EWSR1, FJX1, MCTP1, H3C12, DIDO1, CD37, NDUFB8, RBM33, SP5, NAA15, PPP2R5C, TBL1X, FRK, SYT12, NEBL, SEPTIN14, BCL2L2, BTN2A2, BCAR1, PSMB2, ACOX2, AS3MT, SUN5, ZFP36L2, CYB5B,
LRRC71, ALPI, FUS, AK1, ITIH3, TNNT1, HNRNPD, ATP5ME, TRIM22, ARMCX3, NBR1, TLCD1, HLA-DMA, CD302, IL32, ITIH5, RASSF2, RECQL, CPB2, TSC22D2, TNIP1, NME3, PDLIM4, NECTIN2, NELL2,
NEO1, PANX1, KCNAB1, MKLN1, FH, HTRA3, GIPC1, PLA2G2C, SNRPD1, DOCK9, CRYBA1, PALMD, RNF19B, TAFA5, GALNT4, NKD1, CNDP2, SGO2, H2AC4, PCNX1, TBKBP1, HDDC2, AOAH, UBE2J2, CST7,
MIR10A, SKAP1, ACKR1, PIEZO2, RPS6KA4, RBM7, DENND5B, ZNF91, CPNE4, TXLNA, ZBTB18, ARHGAP8, COL23A1, DESI1, RSL24D1, MYL10, MIR193A, DRC8, PPP1R3D, LRRC8B, ATP13A3, GLO1, H1-0, SLC5A1, EOMES,
ZFHX4, CD58, BRD8, DNAJB2, GEMIN4, SESN3, TENM3, ATG12, WNT3A, STK17A, DNAJC9, SNRPB, FOXD1, TNFRSF14, CDK9, AP1S2, MXD3, MMP15, SLC44A1, CIDEB, PHF20L1, YWHAG, PODXL, PDXK, PSMA1,
PSMC4, TMPRSS2, SEPTIN5, RC3H2, TTC28, NKX6-2, SERPINA9, ARL15, MIR99B, INPP5F, METTL21A, CMSS1, TMEM125, TTLL3, SCMH1, ENPP4, PLEKHG1, ATG2B, AAK1, MIR375, SH3D19, FCRLA, SLC4A8, AARD, CSNK1G2,
NEUROG1, APOL3, XPO4, RNF7, UBE2V1, DDO, RPL7L1, HSPA12B, SPIB, AHSA1, GPM6B, ATP5F1C, JARID2, CHST15, ITM2B, CCAR1, SCLY, SRPRB, CCDC80, GMPPB, NPTX1, JDP2, PGAP2, TNFSF13, SCG2,
BNIP2, PTPRR, DTX4, SEC63, PSMB3, NR5A1, HSD17B3, ST6GAL1, DEPP1, AOC1, CTSZ, ABCB6, MSRA, MST1, CYP4F2, QPCT, SSX2IP, DOCK8, PKIA, KIF3A, POLR3K, DSCC1, AQP2, TBK1, SF1,
GALNT10, SDHC, NPTX2, MYO10, TMEM140, FCGRT, DRAM1, WFS1, TLE4, CREBRF, FGFBP1, DUSP3, HAO1, ROCK1, TBXA2R, FBXO5, CSRP1, CLDN22, PITPNM2, CFAP43, C3orf70, MTCL2, ZBTB25, BEND3, SLC49A3,
ISG20L2, MRPS7, WBP2, POU1F1, UBE3C, TAF6, CCNJ, LTB4R, RSPH1, SBF1, HYDIN, MGARP, SNX7, TMTC3, TMEM144, GDF1, CD72, ZBTB7A, DPH2, PWP1, ZFP90, MRPL11, PHF7, IL20RA, SALL2,
MAN1A2, ALG9, ARL11, WDR75, NAP1L4, LPAR3, CCDC28A, PPP4R4, TRIM47, CTTNBP2, SH2D5, AOPEP, ADAMTS15, HPDL, FGD5, PAPLN, PLPP6, DENND3, ARPC3, GTF2E2, TMPRSS4, PSMB1, PC, BAG1, DHRS4,
RPS6KA3, CSK, SLC6A3, MTARC1, HTR1D, PCM1, P2RX2, CTCF, AQP8, TUBA8, KCNK5, ME3, PIK3C2A, NPAS2, MFN1, JMJD1C, UROD, FNBP1L, CHRNB1, TAX1BP1, CSNK1E, SLC28A2, GNAT1, GPI, KCNJ5,
COX8BP, PDLIM3, RBM14, ARHGAP5, FURIN, ABHD14B, MAGI1, ITGA8, FARSB, ENAH, CDT1, PRSS23, CHRM3, SYT1, CDC42EP3, IBSP, RBM25, CYP27A1, CAMK2G, BAG2, DDX6, SEC31A, PLA2G1B, PITX2, ANK1,
ITIH2, SYNGR1, ZFAND5, CDC45, AKT3, PDLIM5, MCCC2, UGT1A3, AKAP13, CHRNE, ELF1, FLT3, IL12RB1, IFRD2, GPM6A, RAB32, APOBEC3B, MYO5B, AHRR, TMSB10, IER5L, GRIN2C, GNAI1, GPR65, DCTN6,
SNAPC3, RABIF, DUOX2, RAB40C, IL18BP, RAB26, SH3RF2, TENT4A, CHST6, CRCP, BCL2L12, BLTP3B, HERC6, ALKBH7, LMOD1, SNAPC5, TFB2M, SYN3, PSD, MORC4, MIR93, MYL12B, AGO1, LST1, TCF15,
CRYBG2, CTDSP2, PRG2, ATOH8, PFDN4, PCDH8, NCKAP1L, RTN2, APOOL, KHDRBS3, CFHR1, ZRANB3, SPSB3, POLR2G, MTMR9, ORC2, CNTFR, GATA5, LMTK1, BTBD3, CHAD, DISP2, MPPED2, DRD2, CFH,
HTATIP2, ACOX1, SLC8A1, ZMAT3, GALK1, SLIT3, SLC39A6, TRIM63, TOR3A, UGT2A1, PICALM, TAP2, CLMN, SLC25A33, CTSE, AADAC, HS3ST1, OMD, KIF4A, PRRX1, ARHGEF2, ARL4C, H2BC9, HEXA, LBR,
HES5, CPNE8, CXXC5, SRF, PYCR1, ACOT4, CBFB, CGA, VIP, SLC25A20, GTPBP2, TPP2, NCOA7, EPHA1, PPP1R14D, COL11A1, EIF3C, ARL4D, XPO1, RCN1, ASGR1, TAX1BP3, ZSCAN22, MLLT11, UCK2,
KLF12, NMBR, LYL1, SNX13, ASMTL, MCOLN3, RPL23A, CMYA5, KLRF1, CWC27, MEGF10, EPB41L1, EPB41L5, LRRC1, TSR1, SNCAIP, VWA1, HOXD3, KLRB1, UBL7, ABHD17A, FAM78B, HSPB9, GTF3A, NCAM2,
STX8, CYTL1, SH3RF3, B3GALNT2, BRMS1L, SLC39A9, AQR, MUC5B, OSBPL5, SPIDR, LUC7L2, FBXL7, MIR222, TANC2, RPL36A, IFI27L1, POLR2L, CCDC93, SEMA3F, ESRP2, PPP1R16B, STARD8, ARHGAP19, TRIP11, RGMB,
FKBPL, MIR15B, SH2D3C, ZNF827, PARP16, LYVE1, ABCB11, CCDC88C, CRAT, AK4, SMAD4, RAB27B, LRP5, S100A13, BRD2, TRIM24, CD3D, GALM, TRAF5, ATP5MC3, CTPS1, GNAO1, AACS, CRYM, C6,
PNPLA8, TNIK, ATG7, BZW1, EAF2, DYRK2, KRT23, GNL3, PTPRE, GPD2, WNT9A, SLC25A34, MIR15A, LRRC47, MRM2, TERF1, CAMSAP2, ICOS, RBM34, CCR8, CHMP4B, DHH, MIR214, ANKRD33B, PTRH2,
KLRG1, PPDPF, HECW2, IGDCC4, UBR1, EMC9, PMF1, KDM6B, H2AC8, PLCXD1, GGT5, TNFRSF18, HMCN1, SH3PXD2B, ING4, GUCY1A2, RNF26, SYT13, CHST8, UBA3, PWP2, NSD3, HOOK3, PTTG1IP, LEO1,
COIL, DUSP26, ONECUT2, MIR27B, OGFOD1, CDK10, MYOM2, PPP1R18, BICC1, RTKN2, GZMK, SNAPIN, USP49, ABAT, SCN1B, EGR4, SC5D, RABGGTB, COCH, CENPK, ITGB3BP, GCKR, IRF3, SRPX, RAB3D,
PDE4A, ALDOB, GPC3, NECTIN3, RANGAP1, SDHB, LATS2, TAF1D, SRSF7, C2, CHRNA3, MDH1, SHC1, VASP, OIP5, ABLIM1, SYN2, PPP1R3B, UBE2H, PSMA6, PRKCI, CCR4, ARHGAP18, SLC41A2, RPL22,
N4BP2L1, SARDH, CABLES1, IFITM2, PHIP, PPP1R3C, PYGL, IDH2, ATP2B1, TFF1, UTP3, IL36RN, WRN, TUBB4A, TPRA1, VPS13C, INPP4A, HOXA4, HERC1, FIBIN, AKIRIN2, FNDC1, CCDC51, KCNC1, H3C1,
RNF149, DLL4, DLX4, LCOR, QTRT1, FMNL2, SVEP1, SIN3B, CASP14, VWCE, ADPGK, NADK2, CEP350, RABGAP1, PDCD1, RUFY2, NIFK, CBFA2T3, PARP12, CLTRN, CDH4, SDHAF1, HAPLN2, ARHGEF39, FCMR,
GGTA1P, SPI1, DEFB4A, CST1, MUL1, UPK2, FSTL4, CHRDL2, ZNF326, MYO18A, RANBP3, CLEC4G, PRND, ARL14, BFSP2, CRYGC, SCGN, TPRN, C12orf57, ZNF627, ZC3H4, ZNF469, PPP3CB, GALE, PARD6G,
TYRP1, LTC4S, NSF, GNA12, DDX21, WWTR1, SON, SLC26A2, ALDH4A1, ACOT7, TOPBP1, FAM107B, KCND2, ESCO2

Set: Lung Diseases
Link: http://ctdbase.org/detail.go?type=disease&acc=MESH:D008171
